Human adenovirus 52 E4 ORF1 (gene: E4)
Homo sapiens, Enrichr library Virus-Host PPI P-HIPSTer 2020

Set type: human proteins that interact, or are predicted to interact, with a virus or viral protein
Resource: http://phipster.org/

Genes (34):
DIAPH1, VARS1, TERF2, TUBB, DUT, CSNK2A1, STAT1, CD8A, VHL, ERVK-9, RAD23B, STAT3, ELAVL1, TERF1, ITGB1, SQSTM1, PSMD4, BAG3, UBC, TARS1, SRC, B2M, LILRB1, ARHGEF4, EZR,
VCAM1, GRB2, EP300, NPM1, SRPK2, FASLG, LILRB2, FN1, BRCA1
